Organism: Homo sapiens
Source: Orphanet rare diseases and associated genes

Associated genes (1):
- PSAP (prosaposin): disease-causing germline mutation(s), PMID:1371116

Disease: Encephalopathy due to prosaposin deficiency
A rare neurometabolic disease characterized by severe neurologic symptoms including grand mal seizures, massive myoclonic bursts, hypotonia, abnormal ocular movements, dystonia and hepatosplenomegaly. Symptoms appear at or shortly after birth and follow a rapidly progressive fatal course. All patients manifest with lipid accumulation due to lysosomal dysfunction with histologic findings of accumulation of various sphingolipids (e.g., glucosylceramide, ceramide, sulfatides, globotriaosylceramide).
Identifier: ORPHA:139406
Parent terms: is a Sphingolipidosis; is a Neurometabolic disease; is a Sphingolipidosis with epilepsy
